Gene set: alae secretion variant WBPhenotype:0000168
Species: Caenorhabditis elegans
Database: WormEnrichr library Phenotypes WormBase 2018
Set type: genes associated with a phenotype

Genes (25):
- ptr-23 (SSD domain-containing protein)
- wrt-1 (Warthog protein 1 N-product)
- ptr-1 (SSD domain-containing protein)
- ral-1 (small monomeric GTPase)
- pop-1 (Protein pop-1)
- ptr-20 (SSD domain-containing protein)
- lit-1 (Serine/threonine kinase NLK)
- wrt-7 (Warthog protein 1)
- grd-4 (Ground-like domain-containing protein)
- hbl-1 (C2H2-type domain-containing protein;Hunchback-like protein)
- wrm-1 (Armadillo repeat-containing protein wrm-1)
- lin-42 (PAS domain-containing protein;Period protein homolog lin-42)
- ptr-3 (SSD domain-containing protein)
- kin-19 (Casein kinase I isoform alpha)
- Y49E10.4 (protein disulfide-isomerase)
- qua-1 (Protein qua-1)
- kin-20 (Casein kinase I isoform delta)
- grd-2 (Ground-like domain-containing protein)
- grd-8 (Ground-like domain-containing protein)
- grd-5 (Ground-like domain-containing protein)
- ptr-4 (SSD domain-containing protein)
- wrt-4 (Warthog protein 4 N-product)
- hog-1 (HintN domain-containing protein)
- tim-1 (Protein timeless homolog)
- ptr-17 (SSD domain-containing protein)
